# Activation of cAMP-dependent protein kinase, PKA

Organism: Mus musculus
Source: SMPDB, Enrichment Map gene sets
Note: members projected from human orthologs

Genes (9):
- Adcy10 (adenylate cyclase 10)
- Gnb1 (guanine nucleotide binding protein (G protein), beta 1)
- Gngt1 (guanine nucleotide binding protein (G protein), gamma transducing activity polypeptide 1)
- Prkaca (protein kinase, cAMP dependent, catalytic, alpha)
- Prkacb (protein kinase, cAMP dependent, catalytic, beta)
- Prkar1a (protein kinase, cAMP dependent regulatory, type I, alpha)
- Prkar1b (protein kinase, cAMP dependent regulatory, type I beta)
- Prkar2a (protein kinase, cAMP dependent regulatory, type II alpha)
- Prkar2b (protein kinase, cAMP dependent regulatory, type II beta)

Identifier: SMP0063764
